Organism: Saccharomyces cerevisiae S288C
Source: Saccharomyces Genome Database phenotype annotations

Genes whose perturbation gives this phenotype (2):
- BEM2 (GTPase-activating protein BEM2): null, classical genetics, increased resistance to methylglyoxal in a strain engineered to express the group III hybrid histidi PMID:35887509
- GRE3 (trifunctional aldehyde reductase/xylose reductase/glucose 1-dehydrogenase (NADP(+))): overexpression, classical genetics PMID:11525399

Phenotype: resistance to chemicals: increased (methylglyoxal)
Parent terms: is a resistance to chemicals: increased
